GO term: negative regulation of epithelial to mesenchymal transition
Species: Xenopus tropicalis
Database: Gene Ontology annotations
Description: Any process that decreases the rate, frequency, or extent of epithelial to mesenchymal transition. Epithelial to mesenchymal transition where an epithelial cell loses apical/basolateral polarity, severs intercellular adhesive junctions, degrades basement membrane components and becomes a migratory mesenchymal cell.
Identifier: GO:0010719
Parent terms: is a regulation of epithelial to mesenchymal transition; is a negative regulation of cell differentiation; is a negative regulation of multicellular organismal process
Regulates: negatively regulates epithelial to mesenchymal transition
Aspect: biological process
Evidence codes: IBA biological aspect of ancestor; IEA electronic annotation; ISS sequence or structural similarity

Genes annotated directly (3):
- sdhaf2 (succinate dehydrogenase complex assembly factor 2): acts upstream of or within, IEA
- spsb3 (splA/ryanodine receptor domain and SOCS box containing 3): acts upstream of or within, ISS
- usf3 (upstream transcription factor family member 3): involved in, IBA
